centriolar subdistal appendage
Mus musculus, Gene Ontology annotations

A protein complex which assembles on the mother centriole during cilium formation, adjacent and proximal to a centriolar distal appendage. In human, it contains ODF2, CNTRL, NIN, CCDC120c and CCDC68.

Identifier: GO:0120103
Synonyms: subdistal appendage of basal body; subdistal appendage of centriole; subdistal appendage of mother centriole
Parent terms: is a intracellular protein-containing complex; part of cilium
Aspect: cellular component
Evidence codes: IEA electronic annotation; ISO sequence orthology; ISS sequence or structural similarity

Genes annotated directly (2):
- Cep128 (centrosomal protein 128): part of, IEA; ISO
- Ccdc61 (coiled-coil domain containing 61): part of, ISS; IEA; ISO

Genes annotated directly: part of, IEA (5):
- Ccdc120 (coiled-coil domain containing 120)
- Ccdc68 (coiled-coil domain containing 68)
- Cntrl (centriolin)
- Dctn1 (dynactin 1)
- Kif2a (kinesin family member 2A)
